GO0060674 placenta blood vessel development
Mus musculus, miEAA, miRWalk GO mature

microRNAs (6):
- mmu-miR-181a-5p
- mmu-miR-324-3p
- mmu-miR-340-5p
- mmu-mir-483
- mmu-miR-483-5p
- mmu-miR-758-3p
